Organism: Homo sapiens
Source: Human Phenotype Ontology gene annotations

Genes with this phenotype in their diseases (1):
- TAFAZZIN (tafazzin, phospholipid-lysophospholipid transacylase): Barth syndrome (ORPHA:111, frequent); Barth syndrome (OMIM:302060)

Phenotype: Elevated monolysocardiolipin/cardiolipin ratio
The concentration of monolysocardiolipin related to that of cardiolipin is above the upper limit of normal. This is a functional assay that can be performed from a blood spot to diagnose Barth syndrome (OMIM:302060).
Identifier: HP:6000517
Parent terms: is a Abnormal circulating phospholipid concentration
